Kinase: AXL (AXL receptor tyrosine kinase)
Species: Homo sapiens
Database: KEA3, The Kinase Library library
Content: substrates predicted from peptide-array kinase motifs

Predicted substrates (62):
- ANXA2 (annexin A2)
- ANXA4 (annexin A4)
- ANXA6 (annexin A6)
- ARAF (A-Raf proto-oncogene, serine/threonine kinase)
- ARAP1 (ArfGAP with RhoGAP domain, ankyrin repeat and PH domain 1)
- ARHGEF5 (Rho guanine nucleotide exchange factor 5)
- ARRDC3 (arrestin domain containing 3)
- BCAR1 (BCAR1 scaffold protein, Cas family member)
- CACYBP (calcyclin binding protein)
- CD244 (CD244 molecule)
- CD84 (CD84 molecule)
- CMKLR1 (chemerin chemokine-like receptor 1)
- CNBD2 (cyclic nucleotide binding domain containing 2)
- CNOT9 (CCR4-NOT transcription complex subunit 9)
- DCAF13 (DDB1 and CUL4 associated factor 13)
- DLG3 (discs large MAGUK scaffold protein 3)
- DNMBP (dynamin binding protein)
- DYRK1A (dual specificity tyrosine phosphorylation regulated kinase 1A)
- DYRK1B (dual specificity tyrosine phosphorylation regulated kinase 1B)
- ELP3 (elongator acetyltransferase complex subunit 3)
- EYA3 (EYA transcriptional coactivator and phosphatase 3)
- FAT1 (FAT atypical cadherin 1)
- FCGR2A (Fc gamma receptor IIa)
- FCGR2C (Fc gamma receptor IIc (gene/pseudogene))
- FCHO1 (FCH and mu domain containing endocytic adaptor 1)
- FHIT (fragile histidine triad diadenosine triphosphatase)
- FKBP6 (FKBP prolyl isomerase family member 6 (inactive))
- FLNB (filamin B)
- GTF2E1 (general transcription factor IIE subunit 1)
- INVS (inversin)
- KIT (KIT proto-oncogene, receptor tyrosine kinase)
- KLC3 (kinesin light chain 3)
- KMT5A (lysine methyltransferase 5A)
- LSM14B (LSM family member 14B)
- LSR (lipolysis stimulated lipoprotein receptor)
- MKI67 (marker of proliferation Ki-67)
- MPZL1 (myelin protein zero like 1)
- MUC16 (mucin 16, cell surface associated)
- NKRF (NFKB repressing factor)
- OPRM1 (opioid receptor mu 1)
- PABPC1L (poly(A) binding protein cytoplasmic 1 like)
- PABPC4 (poly(A) binding protein cytoplasmic 4)
- PLXNB1 (plexin B1)
- PTBP1 (polypyrimidine tract binding protein 1)
- PTK2B (protein tyrosine kinase 2 beta)
- PTPRF (protein tyrosine phosphatase receptor type F)
- PTPRJ (protein tyrosine phosphatase receptor type J)
- PWP2 (PWP2 small subunit processome component)
- RAF1 (Raf-1 proto-oncogene, serine/threonine kinase)
- RALGPS2 (Ral GEF with PH domain and SH3 binding motif 2)
- RAPH1 (Ras association (RalGDS/AF-6) and pleckstrin homology domains 1)
- RIPOR3 (RIPOR family member 3)
- SH2D2A (SH2 domain containing 2A)
- SH2D3C (SH2 domain containing 3C)
- SIPA1L1 (signal induced proliferation associated 1 like 1)
- SLC39A3 (solute carrier family 39 member 3)
- SRCIN1 (SRC kinase signaling inhibitor 1)
- STAM2 (signal transducing adaptor molecule 2)
- STING1 (stimulator of interferon response cGAMP interactor 1)
- TMIGD2 (transmembrane and immunoglobulin domain containing 2)
- UNG (uracil DNA glycosylase)
- WWP2 (WW domain containing E3 ubiquitin protein ligase 2)
